# glucokinase activity

Organism: Bos taurus
Source: Gene Ontology annotations
Aspect: molecular function
Evidence codes: IBA biological aspect of ancestor; IEA electronic annotation; ISS sequence or structural similarity

Catalysis of the reaction: ATP + D-glucose = ADP + D-glucose-6-phosphate.

Genes annotated directly (5):
- HK1 (hexokinase 1): enables, IBA; ISS; IEA
- HK3 (hexokinase 3): enables, IBA
- HKDC1 (hexokinase domain containing 1): enables, IBA
- HK2 (hexokinase 2): enables, IEA
- GCK (glucokinase): enables, IEA

Identifier: GO:0004340
Parent terms: is a hexokinase activity
